Organism: Xenopus laevis
Source: Gene Ontology annotations
Aspect: molecular function
Evidence codes: IEA electronic annotation

Genes annotated directly (2):
- mical2.L: enables, IEA
- mical2.S: enables, IEA

GO term: F-actin monooxygenase activity
Catalysis of the reaction: L-methionyl-[F-actin] + NADPH + O2 + H+ = L-methionyl-(R)-S-oxide-[F-actin] + NADP+ + H2O.
Identifier: GO:0120501
Parent terms: is a oxidoreductase activity, acting on paired donors, with incorporation or reduction of molecular oxygen, NAD(P)H as one donor, and incorporation of one atom of oxygen
